# primary hyperoxaluria type 2

Organism: Drosophila melanogaster
Source: Alliance of Genome Resources disease annotations
Evidence codes: IEA electronic annotation

A primary hyperoxaluria characterized by elevated urinary excretion of oxalate and L-glycerate, recurrent nephrolithiasis and nephrocalcinosis, and end-stage renal disease that has material basis in homozygous or compound heterozygous mutation in the GRHPR gene on chromosome 9p13.2.

Associated genes (3):
- CG31673 (uncharacterized protein): implicated via orthology, IEA based on GRHPR (Hsa), Grhpr (Mmu)
- CG1236 (uncharacterized protein): implicated via orthology, IEA based on GRHPR (Hsa), Grhpr (Mmu)
- CG31674 (uncharacterized protein): implicated via orthology, IEA based on GRHPR (Hsa), Grhpr (Mmu)

Identifier: DOID:0111671
Synonyms: D-glycerate dehydrogenase deficiency; glyceric aciduria; glyoxylate reductase-hydroxypyruvate reductase deficiency; HP2; L-glyceric aciduria; oxalosis 2
Parent terms: is a primary hyperoxaluria
